microRNA set: 1500017E21Rik
Species: Mus musculus
Database: miEAA, NPInter mature

microRNAs (60):
- mmu-miR-199a-5p
- mmu-miR-449a-5p
- mmu-miR-200a-3p
- mmu-miR-141-3p
- mmu-miR-181a-5p
- mmu-miR-1907
- mmu-miR-708-5p
- mmu-miR-153-3p
- mmu-miR-7061-3p
- mmu-miR-33-5p
- mmu-miR-149-5p
- mmu-miR-199b-5p
- mmu-miR-449c-5p
- mmu-miR-1962
- mmu-miR-382-5p
- mmu-miR-195a-5p
- mmu-miR-485-5p
- mmu-miR-143-3p
- mmu-miR-497a-5p
- mmu-miR-370-3p
- mmu-miR-6353
- mmu-miR-6419
- mmu-miR-92a-3p
- mmu-miR-449b
- mmu-miR-211-5p
- mmu-miR-219a-5p
- mmu-miR-15a-5p
- mmu-miR-216a-5p
- mmu-miR-139-5p
- mmu-miR-363-3p
- mmu-miR-6342
- mmu-miR-204-5p
- mmu-miR-15b-5p
- mmu-miR-302c-3p
- mmu-miR-216b-5p
- mmu-miR-6386
- mmu-miR-128-3p
- mmu-miR-92b-3p
- mmu-miR-181b-5p
- mmu-miR-501-3p
- mmu-miR-7670-3p
- mmu-miR-6539
- mmu-miR-1928
- mmu-miR-16-5p
- mmu-miR-217-5p
- mmu-miR-322-5p
- mmu-miR-146b-5p
- mmu-miR-181d-5p
- mmu-miR-144-3p
- mmu-miR-1197-3p
- mmu-miR-448-3p
- mmu-miR-340-5p
- mmu-miR-493-3p
- mmu-miR-34b-5p
- mmu-miR-28a-5p
- mmu-miR-367-3p
- mmu-miR-146a-5p
- mmu-miR-184-3p
- mmu-miR-503-5p
- mmu-miR-34c-5p
